Organism: Homo sapiens
Source: Harmonizome dataset CCLE Cell Line Gene CNV Profiles
Set type: cell line
Association: gene-cell line associations by copy number variation of gene across cell lines
Measurement: copy number variation by microarray

High copy number (503):
RNASE6, RNASE1, RNASE9, EDDM3B, EDDM3A, RNASE12, ANG, OR6S1, RNASE11, RNASE10, PNP, PIP4P1, OSGEP, KLHL33, APEX1, TEP1, SEL1L, SNORA79, GTF2A1, CEP128, GZMH, CTSG, STON2, RNASE4, NEK9,
MIR4307, NOVA1, ERG28, LINC00645, MIR548Y, DIO2-AS1, DIO2, ESRRB, LRRC74A, ANGEL1, VASH1, SLIRP-OT1, SLIRP, ALKBH1, ADCK1, FOS, LINC01220, TMED10, TGFB3, GPATCH2L, IFT43, BATF, FLVCR2, TTLL5, ZDHHC22,
IRF2BPL, CIPC, LINC00648, JDP2, MIR5586, AHSA1, ISM2, VIPAS39, TMED8, NOXRED1, GSTZ1, SAMD15, NRXN3, EGLN3, TMEM63C, MIR1260A, POMT2, NGB, LGALS3, DLGAP5, TMEM217, TSHR, MDGA2, SPTLC2, KTN1-AS1,
KTN1, LINC00520, RPL13AP3, TBPL2, ATG14, FBXO34, SNW1, MAPK1IP1L, CNIH1, CGRRF1, GMFB, CDKN3, MIR4308, SAMD4A, SOCS4, WDHD1, GCH1, PELI2, PAX9, SPTSSA, MIR5580, EAPP, NKX2-8, NKX2-1, IGBP1P1,
CFL2, BAZ1A, BMP4, LINC01588, LINC01599, VCPKMT, LRR1, POLE2, RPS29, ARF6, RPL36AL, MGAT2, DNAAF2, SOS2, BRMS1L, PTCSC3, INSM2, NFKBIA, RALGAPA1, PSMA6, ARHGAP5-AS1, NEMF, KLHDC2, KLHDC1, SNX6,
FAM177A1, PPP2R3C, PRORP, SFTA3, MBIP, OR10G3, SALL2, OR10G2, AKAP6, ARHGAP5, NUBPL, METTL3, OR4E2, RPGRIP1, RAB2B, SNORD8, TOX4, SNORD9, SUPT16H, CHD8, NPAS3, LINC00641, SRP54, OR5AU1, HNRNPC,
TMEM253, ZNF219, SLC25A21, RNASE7, ARHGEF40, RNASE8, NDRG2, TPPP2, RNASE13, AAGAB, SNORA57, UBXN1, C11ORF48, CSKMT, UQCC3, SMAD3, SLC39A2, METTL17, RNASE2, SLC22A6, CBLIF, OR4D11, OR4D9, OR4D10, LRRN4CL,
GANAB, INTS5, SLC9A9, TUT1, EEF1G, B3GAT3, ROM1, MTA2, EML3, GNG3, SCGB2A1, SCGB1D1, OR5AN1, OR5A2, MS4A8, OR5A1, OR4D6, INCENP, SNORD31, SLC3A2, SNHG1, SNORD30, SNORD26, CHRM1, SNORD22,
SNORD28, SNORD29, SNORD25, SNORD27, MRPL16, TKFC, TMEM138, CYB561A3, MS4A3, OOSP2, MS4A2, DDB1, TCN1, SLC22A8, OR10V2P, TMEM216, CPSF7, BSCL2, MS4A10, MS4A15, POTEH, STX5, SLC22A24, STX3, OR10V1,
MPEG1, DTX4, FAM111A, SCGB1D2, FAM111B, SCGB1D4, MS4A6E, MS4A7, MS4A14, MS4A5, LINC00301, MS4A12, MS4A13, MIR3162, MS4A1, MS4A6A, CD5, SLC15A3, CD6, TMEM109, VPS37C, PRPF19, TMEM132A, ZP1, PTGDR2,
CCDC86, NXF1, WDR74, OR6Q1, OR5M10, OR5M11, MS4A4A, OR11H1, GLYATL1, OSBP, PATL1, OR9Q2, OR9I1, SDHAF2, SYT7, MIR4488, LRRC10B, SAXO4, BTBD18, RPLP0P2, SELENOH, TMEM179B, TAF6L, TMEM223, AHNAK,
POLR2G, OR9Q1, HNRNPUL2, VWCE, P2RX3, SLC43A1, RTN4RL2, PRG2, OR5B17, SCGB1A1, OR5M1, APLNR, OR5M8, OR5B2, OR5B12, OR5B3, OR10W1, HNRNPKP3, OR5B21, OR1S2, OR1S1, OR10Q1, TIMM10, GLYATL2, GLYAT,
CNTF, ZFP91-CNTF, ZFP91, MIR129-2, SSRP1, CNOT12, HNRNPUL2-BSCL2, SLC22A25, PGA5, TTC9C, UBE2L6, PRG3, SMTNL1, OR4S1, MED19, TMX2, SLC43A3, ZDHHC5, SCGB2A2, API5, LRRC55, OR5AP2, OR9G9, OR9G1, OR5AR1,
LPXN, CTNND1, TTC17, CLP1, SERPING1, DAGLA, MYRF-AS1, OR5M9, OR5M3, MYRF, MIR670, OR4C13, OR9G4, SLC22A10, RAB3IL1, OR4C3, OR8U3, SLC22A9, SYT13, LOC441601, MIR1908, FADS2, YPEL4, MIR130A, FTH1,
BEST1, LOC100507384, CHST1, OR8J1, TMEM258, MIR611, FEN1, FADS1, OR8K1, SNORD67, OR4C12, OR8U1, FADS3, TMX2-CTNND1, OR5AK2, LOC646813, LRP4, FOXG1, CREB3L1, LGALS12, PLAAT4, LRP4-AS1, COCH, LOC100506071, PLAAT2,
LINC02716, OR8K3, OR8H1, MIR5582, OR5AK4P, PLAAT5, FREY1, MAPK8IP1, CRY2, SLC39A13, CELF1, RAPSN, PSMC3, MTCH2, PEX16, LARGE2, PHF21A, PACSIN3, OR4C15, SEC14L1P1, ALKBH3-AS1, OR4X2, OR4X1, OR5T1, ARFGAP2,
CHRM4, DGKZ, MIR4688, MDK, MIR3160-2, MIR3160-1, TM2D2, HTRA4, LINC01551, PRDM11, LOC221122, TP53I11, OR4B1, OR5T3, ALKBH3, ALX4, TRMT112, PRDX5, CCDC88B, SLC35C1, OR4A15, TSPAN18, PLAAT3, G2E3, SCFD1,
SPI1, ASRGL1, FOLH1, CD82, C1QTNF4, FAM180B, KBTBD4, PTPMT1, NDUFS3, TRIM51HP, MIR1237, RPS6KA4, OR4C16, MYBPC3, C11orf96, ACCSL, TRIM48, MIR624, AP4S1, STRN3, ADAM32, HECTD1, HARBI1, PLEKHA2, GPR137,
KCNK4, ESRRA, CATSPERZ, OR4A16, HSD17B12, ADAM9, ZFTA, LOC100505718, DDB2, NR1H3, ACP2, AGBL2, MADD, MIR548H4, TRPT1, TRIM49B, TRIM64C, ACCS, EXT2, RNASE3, AMBRA1, ATG13, CSTPP1, OR8U8, OR4C46,
PLCB3, BAD, PPP1R14B, GPR33, DTD2, FERMT3, FNBP4, CKAP5, SPINDOC, RTN3, ZNF408, FKBP2, NUP160, FLRT1, DNAJC4, VEGFB, NUDT22, C8orf34, SLC22A12, SLC22A11, PRKD1, ARHGAP1, F2, STIP1, TRIM51G,
OR4A5, HEATR5A, ATL3

Low copy number (281):
MCHR2, SLCO1B3, TRIO, MAN1A1, ARHGEF3, CDKN2A, KDM5D, SNRPD1, ESCO1, NOS1AP, MIR320C1, MIR1-2, MIR133A1, ANXA6, ATP1B2, MIB1, GREB1L, LILRB3, UBASH3A, ABHD3, C10orf90, LILRA6, LY86-AS1, ROCK1, BTBD3,
SEL1L2, CHGB, LOC643406, NDUFAF5, ESF1, TRMT6, ISM1-AS1, TASP1, LRRN4, CRLS1, GATA6, FBXL7, TMEM230, PCNA, PCNA-AS1, CLCA4, PROKR2, BMP2, GPCPD1, MCM8, HAO1, TMX4, SNAP25, LAMP5, ISM1,
ANKEF1, SHLD1, ADRA1D, LINC01433, CST2, MIR103B2, MIR103A2, PANK2, CST13P, CST8, NXT1, CSTL1, CST4, SLC23A2, PRNT, PRNP, PRND, CST9, CST3, LOC100134868, MIR663A, MIR663AHG, NCOR1P1, FAM182B, FKBP1A,
RAD21L1, SIRPD, SDCBP2-AS1, SDCBP2, FKBP1A-SDCBP2, NSFL1C, SIRPB2, GGTLC1, IP6K3, CST7, FAM110A, LINC00658, NKX2-4, XRN2, NKX2-2, RPS4Y2, MKKS, TCF15, SRXN1, GNRH2, MRPS26, OXT, UBOX5-AS1, UBOX5, AVP,
FASTKD5, CST1, DDRGK1, SLC4A11, PCED1A, C20orf141, CPXM1, TMEM239, SNORD110, SNRPB, SNORD119, SNORD56, SNORA51, TGM6, SNORD86, SNORD57, MIR1292, NOP56, ZNF343, GFRA4, LOC339593, PDYN, TMEM74B, CENPB, SPEF1,
NAPB, GZF1, LINC00656, CD93, CST11, ACSS1, CST9L, PAX1, FLJ33581, SNPH, PSMF1, THBD, SSTR4, SMIM26, SEC23B, RBBP9, POLR3F, MIR3192, JAG1, CREG2, ZNF337, ENTPD6, NINL, LOC284798, VSX1,
NANP, LOC100289473, RNF24, CTAGE1, ADISSP, LINC00115, CSNK2A1, VPS16, ITPA, LZTS3, ADAM33, FERMT1, LINC01432, OTOR, SNRPB2, APMAP, CDC25B, AP5S1, SMOX, CDS2, LINC00261, KIZ, SIRPA, C20orf202, SIRPG,
FAM182A, SLC52A3, LOC284788, ZNF133, PET117, KAT14, LINC00851, DZANK1, PGAP1, LOC285847, FKBP5, SNAP25-AS1, GINS1, CPNE8, HSPA12B, EBF4, DNAAF9, IDH3B, TGM3, ATRN, SIGLEC1, LOC100270804, LINC00652, NAA20, STK35,
CDKN2B-AS1, SCP2D1, NRSN2, INSM1, ARID1B, FLRT3, CST5, TRIB3, RBCK1, MGME1, OVOL2, PAK5, LINC01128, ABHD12, PYGB, DEFB125, SCRT2, SNORD17, SNX5, PTPRA, CRNKL1, DEFB129, DEFB128, DEFB132, ZCCHC3,
C20orf96, SCP2D1-AS1, TBC1D20, DEFB126, RASSF2, SOX12, FOXA2, LIPC, RIN2, PLCB4, USP22, SLX4IP, LOC100130264, DSTN, BFSP1, TMC2, ANGPT4, RALGAPA2, SPTLC3, ADAM22, PCSK2, RRBP1, BANF2, RSPO4, RGS7,
ADAMTS14, CFHR4, KIF16B, LINC02870, PWWP2B, DTD1, DEFB127, CFAP61, DOK6, HERC2, SYNDIG1, SLC24A3, GPC5, NLRP14, JMJD1C-AS1, MIR4741, RBBP8, HDAC9, ZFP14, ANKRD30B, MAVS, ZNF595, LINC00654, SPATA31C1, INPP5A,
KLF7, ZNF718, CABYR, DHX38, PACRG, RMC1

Gene list: PANC0813
